Organism: Homo sapiens
Source: miEAA, NPInter mature

microRNAs (2):
- hsa-miR-155-3p
- hsa-miR-205-5p

microRNA set: foap-7
